GO term: negative regulation of cardiac muscle hypertrophy
Species: Rattus norvegicus
Database: Gene Ontology annotations
Description: Any process that decreases the rate, frequency or extent of the enlargement or overgrowth of all or part of the heart due to an increase in size (not length) of individual cardiac muscle fibers, without cell division.
Identifier: GO:0010614
Parent terms: is a regulation of cardiac muscle hypertrophy; is a negative regulation of muscle hypertrophy
Regulates: negatively regulates cardiac muscle hypertrophy
Child terms with annotated genes: negative regulation of cell growth involved in cardiac muscle cell development (16); negative regulation of cardiac muscle hypertrophy in response to stress (7)
Aspect: biological process
Evidence codes: IDA direct assay; IEA electronic annotation; IMP mutant phenotype; ISO sequence orthology; ISS sequence or structural similarity

Genes annotated directly (22):
- Cav3 (caveolin 3): acts upstream of or within, ISO | involved in, IEA; ISO
- Fbxo32 (F-box protein 32): involved in, IMP (occurs in neonate stage) PMID:24117217
- Gdf1 (growth differentiation factor 1): involved in, IMP PMID:24275554
- Gsk3b (glycogen synthase kinase 3 beta): acts upstream of or within, ISO
- Jund (JunD proto-oncogene, AP-1 transcription factor subunit): involved in, IDA PMID:16690042
- Kcnn4 (potassium calcium-activated channel subfamily N member 4): involved in, IMP PMID:28679649
- Mir101-2 (microRNA 101-2): involved in, IDA (occurs in neonate stage; occurs in cardiac muscle cell) PMID:23068096
- Mir142 (microRNA 142): involved in, IDA (occurs in neonate stage; occurs in cardiac muscle cell) PMID:23068096
- Mir145 (microRNA 145): involved in, IDA PMID:23624080
- Mir181d (microRNA 181d): involved in, IDA (occurs in neonate stage; occurs in cardiac muscle cell) PMID:23068096
- Mir1a-1 (microRNA 1a-1): involved in, IDA PMID:17234972; IDA (happens during post-juvenile adult stage; occurs in regular ventricular cardiac myocyte; happens during neonate stage; occurs in regular ventricular cardiac myocyte) PMID:19188439; IDA (occurs in regular ventricular cardiac myocyte) PMID:20571053; ISO
- Mir21 (microRNA 21): involved in, IMP (occurs in cardiac muscle cell) PMID:17498736
- Mir24-2 (microRNA 24-2): involved in, IDA (occurs in neonate stage; occurs in cardiac muscle cell) PMID:23068096
- Mir25 (microRNA 25): involved in, IDA PMID:24161931
- Mir450a1 (microRNA 450a-1): involved in, IDA (occurs in neonate stage; occurs in cardiac muscle cell) PMID:23068096
- Mlip (muscular LMNA-interacting protein): acts upstream of or within, ISO | involved in, ISS
- Mrgprd (MAS related GPR family member D): involved in, ISS; ISO
- Ppara (peroxisome proliferator activated receptor alpha): involved in, IEA
- Ppard (peroxisome proliferator-activated receptor delta): involved in, IEA
- Pparg (peroxisome proliferator-activated receptor gamma): involved in, IEA
- Stub1 (STIP1 homology and U-box containing protein 1): involved in, IMP PMID:30980393
- Trim63 (tripartite motif containing 63): involved in, IMP (occurs in neonate stage) PMID:24117217

Genes annotated directly: involved in, ISO (6):
- Gata5 (GATA binding protein 5)
- Glrx3 (glutaredoxin 3)
- Mir1 (microRNA 1)
- P2rx4 (purinergic receptor P2X 4)
- Tnfrsf1a (TNF receptor superfamily member 1A)
- Tnfrsf1b (TNF receptor superfamily member 1B)

Genes annotated directly: involved in, IEA; ISO (4):
- Rgs2 (regulator of G-protein signaling 2)
- Bmp10 (bone morphogenetic protein 10)
- Smad4 (SMAD family member 4)
- Notch1 (notch receptor 1)

Further genes annotated to more specific terms (18):
- Akap1 (A-kinase anchoring protein 1)
- Atp2b4 (ATPase plasma membrane Ca2+ transporting 4)
- Ctdp1 (CTD phosphatase subunit 1)
- Errfi1 (ERBB receptor feedback inhibitor 1)
- Foxo1 (forkhead box O1)
- Foxp1 (forkhead box P1)
- G6pd (glucose-6-phosphate dehydrogenase)
- Gsk3a (glycogen synthase kinase 3 alpha)
- Lmna (lamin A/C)
- Mir451a (microRNA 451a)
- Pak1 (p21 (RAC1) activated kinase 1)
- Pi16 (peptidase inhibitor 16)
- Rbm10 (RNA binding motif protein 10)
- Rgs4 (regulator of G-protein signaling 4)
- Smad3 (SMAD family member 3)
- Tomm70 (translocase of outer mitochondrial membrane 70)
- Yy1 (YY1 transcription factor)
- Zfp418 (zinc finger protein 418)
